Phenotype: resistance to chemicals: normal (bafilomycin A1 | spermine)
Species: Saccharomyces cerevisiae S288C
Database: Saccharomyces Genome Database phenotype annotations
Parent terms: is a resistance to chemicals: normal

Genes whose perturbation gives this phenotype (4):
- TPO3 (spermine transporter): overexpression, classical genetics, magnesium-limited synthetic medium PMID:11171066
- TPO2 (spermine transporter): overexpression, classical genetics, magnesium-limited synthetic medium PMID:11171066
- TPO1 (polyamine transporter TPO1): overexpression, classical genetics, magnesium-limited synthetic medium PMID:9920864; overexpression, classical genetics, magnesium-limited synthetic medium PMID:11171066
- TPO4 (Tpo4p): overexpression, classical genetics, magnesium-limited synthetic medium PMID:11171066
